# linear skin defects with multiple congenital anomalies 3

Organism: Mus musculus
Source: Alliance of Genome Resources disease annotations
Evidence codes: IEA electronic annotation

A linear skin defects with multiple congenital anomalies characterized by linear skin defects, cardiomyopathy, and various other congenital anomalies that has material basis in heterozygous mutation in the NDUFB11 gene on chromosome Xp11.3.

Associated genes (2):
- Ndufb11 (NADH:ubiquinone oxidoreductase subunit B11): implicated via orthology, IEA based on NDUFB11 (Hsa)
- Ndufb11b (NADH:ubiquinone oxidoreductase subunit B11B): implicated via orthology, IEA based on NDUFB11 (Hsa)

Identifier: DOID:0111876
Synonyms: linear skin defects with cardiomyopathy and other congenital anomalies; LSDMCA3
Parent terms: is a cardiomyopathy; is a X-linked dominant disease; is a MLS syndrome
